Organism: Homo sapiens
Source: GenCC gene-disease validity submissions

Genes (1):
- NDUFAF2 (NADH:ubiquinone oxidoreductase complex assembly factor 2): moderate (autosomal recessive, Ambry Genetics); strong (autosomal recessive, Labcorp Genetics (formerly Invitae)) PMID:18180188; strong (autosomal recessive, PanelApp Australia) PMID:16200211 PMID:19384974

Disease: mitochondrial complex I deficiency, nuclear type 10
Identifier: MONDO:0032616
